Phenotype: muscle cell of abdominal 2 dorsal oblique muscle 2
Species: Drosophila melanogaster
Database: FlyBase phenotype annotations (phenotypic class, or the anatomical structure affected)
Description: Any muscle cell (FBbt:00005074) that is part of some abdominal 2 dorsal oblique muscle 2 (FBbt:00058514).
Identifier: FBbt:00000695
Synonyms: A2 DO2 cell
Parent terms: is a muscle cell of A1-7 dorsal oblique muscle 2; is a abdominal 2 dorsal oblique muscle cell; part of abdominal 2 dorsal oblique muscle 2

Genes whose perturbation gives this phenotype (2):
- Dr (Drop): Dr<Δ68> PMID:9486795
- numb (numb): numb<15> PMID:16139215; numb<unspecified> PMID:9739121
